microRNA set: Pulmonary arterial hypertension
Species: Rattus norvegicus
Database: miEAA, MNDR precursor

microRNAs (4):
rno-mir-30c-1, rno-mir-140, rno-mir-223, rno-mir-27b
